Organism: Homo sapiens
Source: Rat Genome Database disease ontology annotations
Evidence codes: IAGP association of genotype and phenotype

Genes annotated directly (1):
- CETP (cholesteryl ester transfer protein): IAGP from ClinVar; IAGP from OMIM; IAGP from ClinVar PMID:18468607; 5 more

Disease: hyperalphalipoproteinemia 1
A cholesterol-ester transfer protein deficiency characterized by elevated levels of alpha-lipoprotein in the blood that has material basis in heterozygous mutation in the CETP gene on chromosome 16q13.
Identifier: DOID:0111369
Synonyms: CETP deficiency; CETP-RELATED CONDITION; HALP1
Parent terms: is a autosomal dominant disease; is a cholesterol-ester transfer protein deficiency
